# hypogonadotropic hypogonadism 11 with or without anosmia

Organism: Mus musculus
Source: Rat Genome Database disease ontology annotations
Evidence codes: IAGP association of genotype and phenotype; ISO sequence orthology

A hypogonadotropic hypogonadism that has material basis in homozygous mutation in the TACR3 gene on chromosome 4q24.

Genes annotated directly (3):
- Arhgap35 (Rho GTPase activating protein 35): ISO from ClinVar PMID:25741868
- Fgfr1 (fibroblast growth factor receptor 1): ISO from ClinVar
- Tacr3 (tachykinin receptor 3): IAGP from MouseDO; ISO from OMIM; ISO from ClinVar PMID:16199547

Identifier: DOID:0090071
Synonyms: HH11; TACR3-related condition
Parent terms: is a autosomal recessive disease; is a hypogonadotropic hypogonadism; is a Olfaction Disorders
